# PMC10041561__F17

Organism: Homo sapiens
Source: Harmonizome dataset PFOCR Pathway Figure Associations 2024
Set type: pathway
Association: protein-pathway associations extracted from figures in published literature
Measurement: association by literature curation

Bakuchiol and Ethyl (Linoleate/Oleate) Synergistically Modulate Endocannabinoid Tone in Keratinocytes and Repress Inflammatory Pathway mRNAs (Pathway Figure Optical Character Recognition, )

Genes (10):
- ELN (elastin)
- FAAH (fatty acid amide hydrolase)
- FABP5 (fatty acid binding protein 5)
- IRF3 (interferon regulatory factor 3)
- MX1 (MX dynamin like GTPase 1)
- MX2 (MX dynamin like GTPase 2)
- OAS1 (2'-5'-oligoadenylate synthetase 1)
- TLR3 (toll like receptor 3)
- TNF (tumor necrosis factor)
- TRPV1 (transient receptor potential cation channel subfamily V member 1)

Study: PMC10041561
Link: https://pfocr.wikipathways.org/figures/PMC10041561__F17.html
